Transcription factor: CASZ1 (castor zinc finger 1)
Species: Homo sapiens
Database: ChEA3 tissue library, prostate
Content: genes co-expressed with the factor in samples of this tissue

Co-expressed genes (300):
RERE, CROCC, HEYL, FAAH, ARHGEF10L, RAP1GAP, HSPG2, SYTL1, AP001052.1, CYLC2, CLEC4C, CCDC172, RP11-456J20.1, SCB-64M4.1, RP4-700A9.1, AC243945.1, AC004158.1, ARL5AP3, TLR12P, RP4-609E1.2, RP11-163G10.4, RP11-223J15.2, RP4-603I14.3, RP11-345P4.11, RP11-680G24.4,
TMEM82, USP9YP4, KNCN, AADACL4, RP11-54O7.10, SNRPFP2, NDUFB4P8, POU3F1, CROCCP1, RPL7P7, NBPF6, RP11-76N22.1, CRIPTO3, MTND2P29, RP1-159A19.3, RPL23AP19, RP5-891H21.5, SLC25A6P3, LRRC37A12P, RP4-714D9.4, RP11-429P3.2, RP11-414C16.1, GAPDHP74, RP11-216N21.2, PSAT1P3,
RP11-310N16.1, SAMD7, RPL15P1, RP4-758J24.4, GUCA2A, HSFY1, DNAJC19P7, HTR6, CCNB1IP1P1, AL357140.1, GAPDHP27, RP13-15M17.1, MYBPHL, RP5-1115A15.2, CATSPER4, RP11-386I14.2, HSPE1P27, EEF1GP7, MIB2, ACAP3, HMGB3P10, BRI3P1, TNFRSF14, RPL34P1, CELA3B,
ZNF362, RP11-927P21.9, GLRA2, RP11-422P24.9, MEGF6, RP11-26H16.1, AC138035.3, RP11-157D18.2, HSPB9, NT5C1A, AC093826.1, SCARF1, RP13-279N23.2, CT55, RP11-91A18.1, RP4-533D7.3, RP11-431K24.2, SZT2, FSHR, HSPE1P10, PRSS40A, ANAPC10P1, RP11-305E17.4, AL355480.3, RP11-342M1.7,
AC010287.1, MORN1, CARM1LP, RP11-624J6.2, C8orf74, RP11-496D1.2, FBXO44, TIE1, TARM1, ZBTB48, RP11-475E11.9, CROCCP2, RP11-40H20.5, RP11-184I16.3, RP11-430L17.1, GTF2IRD2P1, GJA4, RP5-882O7.1, RPL23AP85, PSG5, RP11-486A14.1, RP11-404P21.8, PLA2G12AP1, CFL1P3, RPS26P31,
OLA1P2, RBMX2P3, CTD-3105H18.18, NENFP1, RP1-130L23.1, CROCCP3, VWA1, INTS11, TMCO4, UNC45B, MAGEB10, MKNK1, SELENON, TTC9B, CHIAP3, CALR4P, SEC14L5, RP4-654C18.1, RP1-224A6.8, TAS1R1, FTLP10, NBPF4, KCNA7, RP11-201O14.2, CNKSR1,
C1orf167, GABRD, RP5-961K14.2, RP11-330C7.3, ZNF781, GLIS1, VDAC2P3, ADGRF5P1, OXCT2P1, DRC3, CTB-159G17.3, AZIN2, STARD6, ECE1, MAST2, GRM1, IZUMO1, ZBTB40, ARID1A, SKI, RNASE10, HES4, TPI1P1, AMY2A, CLCN6,
RP11-132G19.3, RP11-496H15.2, LRRC37A5P, CROCCP4, CELA3A, RP4-657E11.10, TRIM62, MSH4, ADAM1B, FBXO42, MAP1LC3BP1, CELA2A, SCNN1D, BTBD6P1, ZBP1, CFAP74, OR8S1, HNRNPA1P68, NGF, CLCN3P1, MAN1C1, CDCP2, AC010886.2, RASGRF1, HMGN2P15,
AGBL4, SLC35E2A, RAET1E, SPATA32, NPHP4, CCDC40, RP11-386I23.1, GRK7, ELAVL4, TMEM240, ESPNP, LDLRAP1, PROK1, RP11-82H13.2, AC008914.1, AJAP1, TSPAN16, CHD5, RPL6P2, FAAP20, YWHAQP5, SLC2A7, SLC35E2B, UOX, CTC-543D15.1,
TIPE3, PGAM1P11, CCNL2, RP1-134O19.3, HSD3B2, PGBP, RP11-5P18.1, KATNIP, RPH3A, MMP23B, RP11-446E24.4, EPHA10, ATAD3B, IARS2P1, ATCAY, H6PD, DCDC2B, RP11-487E1.2, CD209, CECR2, CELA2B, PRDM16, SLFNL1, FBXW12, AC073476.1,
LIN28A, PRORY, RP5-882O7.4, RP4-633I8.3, SLC45A1, DDX50P1, CTD-2542C24.2, RP4-631H13.6, UBE2V2P3, TNFRSF4, WFDC12, ZNF321P, IZUMO2, NDST3, TAFA3, SNTG1, EXOC3L2, PRKCZ, RPS26P47, DRD4, HES5, BSDC1, ANGPTL7, LMNTD1, NCMAP,
ISLR2, CPLX4, UBL4B, PRF1, EPS8L3, MYH7B, RHBG, ASAP3, NANOGP1, UPB1, DISP3, RP4-665N4.4, MYOM3, CSF2RA, RP11-687F6.4, FCN3, RP11-96L14.7, CYP4A22, SLC30A2, LURAP1, CACNA1F, CSMD2, CD300LD, AKNAD1, RP4-713B5.2
